[3H]KAINATE
Homo sapiens, DGIdb

Targets (4):
- GRIK1 (glutamate ionotropic receptor kainate type subunit 1): agonist; GuideToPharmacology
- GRIK3 (glutamate ionotropic receptor kainate type subunit 3): agonist; GuideToPharmacology
- GRIK4 (glutamate ionotropic receptor kainate type subunit 4): agonist; GuideToPharmacology
- GRIK5 (glutamate ionotropic receptor kainate type subunit 5): agonist; GuideToPharmacology
